autosomal dominant auditory neuropathy 1
Xenopus laevis, Alliance of Genome Resources disease annotations

An autosomal dominant nonsyndromic deafness characterized by preservation of outer hair cell function and abnormal or absent auditory brainstem responses that has material basis in heterozygous mutation in the DIAPH3 gene on chromosome 13q.

Identifier: DOID:0060690
Synonyms: auditory neuropathy, nonsyndromic dominant; AUNA1; DIAPH3-RELATED CONDITION; NSDAN
Parent terms: is a autosomal dominant nonsyndromic deafness; is a Auditory Neuropathy
Evidence codes: IEA electronic annotation

Associated genes (1):
- diaph3.L (diaphanous related formin 3 L homeolog): implicated via orthology, IEA based on DIAPH3 (Hsa)
